# PMC6612304 F1

Organism: Homo sapiens
Source: Enrichr library PFOCR Pathways 2023
Set type: genes read from a pathway figure of a published paper
Resource: https://pfocr.wikipathways.org/

Genes (10):
- BCL2 (BCL2 apoptosis regulator)
- CD44 (CD44 molecule (IN blood group))
- EPCAM (epithelial cell adhesion molecule)
- GAPDH (glyceraldehyde-3-phosphate dehydrogenase)
- GAPDH-PS15
- HK2 (hexokinase 2)
- MYC (MYC proto-oncogene, bHLH transcription factor)
- NANOG (Nanog homeobox)
- SOX2 (SRY-box transcription factor 2)
- TP53 (tumor protein p53)

Study: PMC6612304
